Organism: Homo sapiens
Source: Harmonizome dataset DisGeNET Gene-Disease Associations
Set type: disease
Association: gene-disease associations curated from genetic association studies
Measurement: genetic association by data aggregation from genome-wide association and other genetic association studies

Genes (27):
SGCD, DNAH8, PLEC, ASTN2, DMD, COG3, ANO5, TCAP, CAPN3, TNF, CAPN5, FKTN, DYSF, FRZB, SGCB, TRIM32, SGCA, POMT1, ACTB, DTNBP1, FLNC, CTNNB1, TTN, GH1, UBE2K,
FKRP, BRAF

Set: Limb-Girdle Muscular Dystrophy
A muscular dystrophy that is characterized by weakening of the muscles of the hip and shoulders which comprise the limb girdle muscles. (Human Disease Ontology, DOID_11724)
Link: https://www.disgenet.org/browser/0/1/0/C1832525
